Organism: Homo sapiens
Source: Harmonizome dataset GO Biological Process Annotations 2015
Set type: biological process

Genes (172):
ZIC1, CDK5R1, DCX, EPOR, SLC7A11, PRKDC, CNTNAP2, TBR1, SLC6A11, CADM1, ARRB2, KCNK3, AMIGO1, KLHL17, SPHK2, EML1, ZFHX3, BCR, PHF8, SELENOP, CASP2, SHROOM2, PPT1, COL4A1, NME7,
IGF1R, AK7, STK36, NTF3, ACAT1, CXCR4, SPHK1, IRS2, FOXJ1, CLN5, APOD, ROBO2, PAFAH1B2, BAG3, CTNS, DDIT4, NDUFS4, PHGDH, NCOA6, SLC23A1, RAB18, HMGCS1, FOXC1, SMARCA1, PAFAH1B3,
DMRTA2, ARNT2, HRH3, ECE2, ARF4, UTP3, NES, LMTK1, SRR, DSCAML1, ATP6V0D1, POU6F1, BAG6, SHROOM4, C2CD3, MEN1, CDK5RAP1, PFKFB3, NODAL, CDK5RAP2, UNC5C, ALX1, HMX2, PLXNB2, BID,
MDGA1, PYGO2, ABCB6, JHY, IFT172, QARS, POMK, ATM, MET, GABRA5, BBS7, ABR, NIPBL, CDK5RAP3, STAR, XRCC5, MACROH2A2, HMX3, HES5, ITGA8, CD9, GRHL2, PROX1, CDH22, HNMT,
S1PR1, NKX2-2, AGTR2, CHD8, MACROD2, EGR2, MAP1S, BPTF, EPHA7, TGFBR2, NNAT, ZNF335, VAX1, FOXG1, UBE3A, COX17, OXCT1, PTPRG, XRCC6, HSPG2, HESX1, ACSL3, STXBP3, VCX3A, MED1,
SNPH, AK2, ARL6, DMBX1, NAPA, CNTN4, PTPN11, EOMES, RAB3GAP1, NF1, PCDH18, CCNG1, AMIGO3, DLX2, CTTNBP2, NKX2-1, RELN, BMPR2, BRCA2, FPGS, ZIC2, TCF7, HAP1, BDH1, MACO1,
STMN1, CA10, ADGRG1, AMIGO2, CTNND1, TSPAN2, CSK, PTCH1, SIX3, SHARPIN, BOK, CADM2, TCF7L2, BCL2L11, CITED1, AFF2, PITPNM1, SEPTIN4, ESR2, TULP3, TCF7L1, BAK1

Set: brain development
The process whose specific outcome is the progression of the brain over time, from its formation to the mature structure. Brain development begins with patterning events in the neural tube and ends with the mature structure that is the center of thought and emotion. The brain is responsible for the coordination and control of bodily activities and the interpretation of information from the senses (sight, hearing, smell, etc.). (Gene Ontology, GO_0007420)
Link: http://amigo.geneontology.org/amigo/term/GO:0007420
